# Lsm1-7-Pat1 complex

Organism: Sus scrofa
Source: Gene Ontology annotations
Aspect: cellular component
Evidence codes: IBA biological aspect of ancestor

A conserved, heteroheptameric, cytoplasmic protein complex composed of Lsm1, Lsm2, Lsm3, Lsm4, Lsm5, Lsm6, Lsm7, and Pat1, or orthologs thereof, that shows a strong binding preference for oligoadenylated RNAs over polyadenylated RNAs. May bind further associated proteins. Facilitates the deadenylation-dependent decapping of mRNA in the P-body thereby regulating mRNA decay and subsequent degradation by the 5' to 3' pathway.

Genes annotated directly: part of, IBA (5):
- A0A286ZN63
- LSM1 (LSM1 homolog, mRNA degradation associated)
- LSM2 (LSM2 homolog, U6 small nuclear RNA and mRNA degradation associated)
- LSM5 (LSM5 homolog, U6 small nuclear RNA and mRNA degradation associated)
- LSM7 (LSM7 homolog, U6 small nuclear RNA and mRNA degradation associated)

Identifier: GO:1990726
Parent terms: is a Sm-like protein family complex
